Relations of Homo sapiens RPL38 in curated interaction databases, through Pathway Commons

RPL38 interacts with AAR2 (BioGRID) [PMID 28515276]; ACE2 (BioGRID) [PMID 36057605]; AGO1 (IntAct) [PMID 17932509]; AGO2 (IntAct) [PMID 17932509]; AGO4 (IntAct/BioGRID) [PMID 19167051]; AGR2 (BioGRID) [PMID 30575818]; AHSA1 (BioGRID) [PMID 26693507]; AP2M1 (BioGRID) [PMID 21988832]; ASB10 (BioGRID) [PMID 24337577]; ASB12 (BioGRID) [PMID 24337577]; ASB3 (BioGRID) [PMID 24337577]; ATG12 (BioGRID) [PMID 35271311]; ATG13 (BioGRID) [PMID 35271311]; ATG4B (BioGRID) [PMID 35271311]; ATXN3 (BioGRID) [PMID 30455355]; AURKA (BioGRID) [PMID 23443559, 32989298]; BAP1 (BioGRID) [PMID 35446349]; BCCIP (IntAct/BioGRID) [PMID 32296183]; BIRC3 (BioGRID) [PMID 30948266]; BMI1 (IntAct) [PMID 34316702]; BTF3 (BioGRID) [PMID 33644029]; BTRC (BioGRID) [PMID 36199071]; C7orf50 (BioGRID) [PMID 35271311]; CAND1 (IntAct/BioGRID) [PMID 21145461]; CAPRIN1 (BioGRID) [PMID 35271311].
RPL38 interacts with CAPZB (BioGRID) [PMID 35271311]; CBL (BioGRID) [PMID 36470425]; CCNF (BioGRID) [PMID 33729478, 36114006]; CDC42 (BioGRID) [PMID 31871319]; CDK7 (BioGRID) [PMID 36042349]; CEP57 (BioGRID) [PMID 23443559]; CEP76 (BioGRID) [PMID 23443559]; CERT1 (BioGRID) [PMID 35271311]; CFTR (IntAct) [PMID 29924966, 36012204]; CHMP4B (BioGRID) [PMID 31586073]; CHMP5 (IntAct/BioGRID/HPRD) [PMID 16730941]; COPS5 (IntAct/BioGRID) [PMID 21145461]; COPS6 (IntAct/BioGRID) [PMID 21145461]; CTBP1 (IntAct) [PMID 31041561]; CTCF (BioGRID) [PMID 35271311]; CUL1 (IntAct/BioGRID) [PMID 21145461]; CUL2 (IntAct/BioGRID) [PMID 21145461]; CUL3 (IntAct/BioGRID) [PMID 21145461, 35563538]; CUL4A (IntAct/BioGRID) [PMID 21145461]; CUL5 (IntAct/BioGRID) [PMID 21145461]; DCC (IntAct/BioGRID) [PMID 20434207]; DDRGK1 (BioGRID) [PMID 32807901]; DDX6 (BioGRID) [PMID 35271311]; DNAJC2 (BioGRID) [PMID 35271311]; DOT1L (BioGRID) [PMID 35850772].
RPL38 interacts with DRG1 (BioGRID) [PMID 35271311]; DUT (BioGRID) [PMID 22939629]; DYRK2 (IntAct) [PMID 32707033]; ECT2 (BioGRID) [PMID 31586073]; EEF1G (BioGRID) [PMID 26344197]; EFTUD2 (BioGRID) [PMID 28515276]; EGFR (BioGRID) [PMID 24797263]; EHD4 (BioGRID) [PMID 22863883]; EIF2S3 (BioGRID) [PMID 35271311]; EIF3B (BioGRID) [PMID 35271311]; EIF3E (IntAct/BioGRID) [PMID 26496610]; EIF5 (BioGRID) [PMID 35271311]; EMC8 (BioGRID) [PMID 35271311]; EMC9 (BioGRID) [PMID 35271311]; ENY2 (BioGRID) [PMID 35271311]; EPB41 (IntAct) [PMID 17353931]; ERBB3 (IntAct) [PMID 31585087]; ESR1 (IntAct/BioGRID) [PMID 31527615]; ESR2 (BioGRID) [PMID 29509190]; FAU (IntAct) [PMID 25901680, 29143818]; FBP1 (BioGRID) [PMID 32041737]; FBXW7 (BioGRID) [PMID 33658012]; FGFR2 (IntAct) [PMID 31585087]; FLT3 (IntAct) [PMID 31585087]; FOLR1 (BioGRID) [PMID 34185411].
RPL38 interacts with FSCN1 (BioGRID) [PMID 31298480]; FZR1 (BioGRID) [PMID 33306668]; G3BP2 (BioGRID) [PMID 35271311]; GRB10 (IntAct/BioGRID) [PMID 31980649]; GSPT1 (BioGRID) [PMID 35271311]; H4C1 (BioGRID) [PMID 30804502]; H4C11 (BioGRID) [PMID 30804502]; H4C12 (BioGRID) [PMID 30804502]; H4C13 (BioGRID) [PMID 30804502]; H4C14 (BioGRID) [PMID 30804502]; H4C15 (BioGRID) [PMID 30804502]; H4C16 (BioGRID) [PMID 30804502]; H4C2 (BioGRID) [PMID 30804502]; H4C3 (BioGRID) [PMID 30804502]; H4C4 (BioGRID) [PMID 30804502]; H4C5 (BioGRID) [PMID 30804502]; H4C6 (BioGRID) [PMID 30804502]; H4C8 (BioGRID) [PMID 30804502]; H4C9 (BioGRID) [PMID 30804502]; HABP4 (IntAct) [PMID 21771594]; HAUS2 (BioGRID) [PMID 23443559]; HBP1 (BioGRID) [PMID 29911972]; HDAC1 (BioGRID) [PMID 34709266]; HDAC6 (BioGRID) [PMID 35676659]; HEXIM1 (BioGRID) [PMID 29845934].
RPL38 interacts with HLA-B (IntAct) [PMID 17353931]; HMGB2 (BioGRID) [PMID 35271311]; HNRNPA1 (BioGRID) [PMID 22863883]; HNRNPH1 (BioGRID) [PMID 35271311]; HSPA1A (BioGRID) [PMID 32687490]; HSPA1B (BioGRID) [PMID 32687490]; HSPA5 (BioGRID) [PMID 36042349]; HSPA7 (BioGRID) [PMID 32687490]; IARS1 (BioGRID) [PMID 22863883]; IGF2BP1 (BioGRID) [PMID 35271311]; IGF2BP3 (BioGRID) [PMID 22863883]; INS (BioGRID) [PMID 32457219]; ITFG1 (BioGRID) [PMID 25437307]; ITGA4 (BioGRID) [PMID 22623428]; JUN (IntAct) [PMID 25609649]; KDM1A (BioGRID) [PMID 34709266]; KIF14 (BioGRID) [PMID 31586073]; KIF20A (BioGRID) [PMID 31586073]; KIF23 (BioGRID) [PMID 31586073]; LARP7 (BioGRID) [PMID 29845934]; LGALS3BP (BioGRID) [PMID 23443559]; LILRA6 (BioGRID) [PMID 32296183]; LILRB3 (BioGRID) [PMID 32296183]; LIN28A (IntAct) [PMID 34816099]; LRRK2 (IntAct) [PMID 31046837].
RPL38 interacts with MAD2L2 (BioGRID) [PMID 30154076]; MAP1B (BioGRID) [PMID 35777956]; MAP1LC3A (IntAct) [PMID 20562859]; MAP1LC3B (IntAct) [PMID 20562859]; MAP3K14 (IntAct/BioGRID) [PMID 31980649]; MAPK14 (IntAct/BioGRID) [PMID 31980649]; MAPT (IntAct) [PMID 26269332, 35063084]; MARCKS (BioGRID) [PMID 30942445]; MCM2 (BioGRID) [PMID 25963833]; MEPCE (BioGRID) [PMID 17643375, 29845934]; METAP2 (BioGRID) [PMID 35271311]; METTL3 (IntAct/BioGRID) [PMID 29507755]; MRPL34 (IntAct/BioGRID) [PMID 28514442, 33961781]; MRPL53 (BioGRID) [PMID 22939629]; MYC (BioGRID) [PMID 29467282, 35013218, 36424410]; MYCN (BioGRID) [PMID 35013218]; NANOG (BioGRID) [PMID 26687479]; NCAPH (BioGRID) [PMID 35271311]; NCAPH2 (BioGRID) [PMID 35271311]; NDUFA2 (BioGRID) [PMID 22939629]; NDUFA7 (BioGRID) [PMID 22939629]; NEDD1 (BioGRID) [PMID 23443559]; NGB (BioGRID) [PMID 31405213]; NME2 (IntAct/BioGRID) [PMID 17353931]; NMT1 (BioGRID) [PMID 22863883].
RPL38 interacts with NPM1 (IntAct/BioGRID) [PMID 26496610]; NR2C2 (BioGRID) [PMID 30463901]; ODF2 (IntAct) [PMID 35709258]; PA2G4 (IntAct) [PMID 32034140, 33479117]; PAFAH1B1 (BioGRID) [PMID 37689310]; PAK4 (IntAct) [PMID 29100370]; PAN2 (BioGRID) [PMID 23398456]; PCBP1 (BioGRID) [PMID 35102251]; PDPK1 (IntAct/BioGRID) [PMID 31980649]; PDZD8 (BioGRID) [PMID 35271311]; PES1 (BioGRID) [PMID 26344197]; PHB1 (BioGRID) [PMID 27025967]; PHF21A (BioGRID) [PMID 34709266]; PHLDA3 (IntAct) [PMID 17353931]; PIAS1 (BioGRID) [PMID 34537242]; PIH1D1 (BioGRID) [PMID 28515276]; PLCG1 (BioGRID) [PMID 22863883]; PLEKHA4 (BioGRID) [PMID 31091453]; POLR2A (BioGRID) [PMID 35831314]; POU5F1 (BioGRID) [PMID 26687479]; PPEF1 (IntAct/BioGRID) [PMID 28330616]; PPP1CC (BioGRID) [PMID 30344098]; PRC1 (BioGRID) [PMID 31586073]; PRKAB2 (IntAct) [PMID 24625528]; PRKN (BioGRID) [PMID 32929329, 35256949].
RPL38 interacts with PRNP (BioGRID) [PMID 36543142]; PRPF8 (BioGRID) [PMID 28515276]; PSEN1 (IntAct/BioGRID) [PMID 25959826]; PSMD14 (BioGRID) [PMID 30745168]; PSPC1 (BioGRID) [PMID 35271311]; PTBP3 (IntAct) [PMID 22575643]; PTEN (BioGRID) [PMID 26561776, 31685992]; PXN (BIND) [PMID 15163412]; RAC1 (BioGRID) [PMID 31871319]; RACK1 (IntAct/BioGRID) [PMID 25901680, 29143818, 35271311]; RARA (BioGRID) [PMID 26496610]; RBM39 (BioGRID) [PMID 28302793, 35271311]; RBM42 (BioGRID) [PMID 35271311]; RBM8A (BioGRID) [PMID 35271311]; RBMS1 (BioGRID) [PMID 22939629]; RC3H1 (BioGRID) [PMID 26170170, 30209976]; RC3H2 (BioGRID) [PMID 30209976]; RCOR1 (BioGRID) [PMID 34709266]; RECQL4 (BioGRID) [PMID 29229926]; REST (BioGRID) [PMID 27976729]; RHOBTB2 (BioGRID) [PMID 31871319]; RHOD (BioGRID) [PMID 31871319]; RHOF (BioGRID) [PMID 31871319]; RHOH (BioGRID) [PMID 31871319]; RHOU (BioGRID) [PMID 31871319].
RPL38 interacts with RHOV (BioGRID) [PMID 31871319]; RIC8A (BioGRID) [PMID 22863883]; RIN3 (BioGRID) [PMID 32552912]; RIOK1 (BioGRID) [PMID 21081503]; RIPK2 (IntAct/BioGRID) [PMID 17353931]; RND3 (BioGRID) [PMID 31871319]; RNF113A (BioGRID) [PMID 35819319]; RNF185 (BioGRID) [PMID 32738194]; RNF2 (BioGRID) [PMID 24457600]; RNF31 (BioGRID) [PMID 27545878]; RPL10 (IntAct/BioGRID) [PMID 22939629, 26344197, 26496610]; RPL10A (IntAct/BioGRID) [PMID 25901680, 26344197, 29143818, 35831314]; RPL10L (IntAct/BioGRID) [PMID 22939629, 25901680, 29143818, 33479117]; RPL11 (IntAct/BioGRID) [PMID 22939629, 25901680, 26344197, 29143818, 33479117, 35831314]; RPL12 (BioGRID) [PMID 26344197, 35831314]; RPL13 (IntAct/BioGRID) [PMID 25901680, 26344197, 29143818, 33479117, 35831314]; RPL13A (IntAct/BioGRID) [PMID 25901680, 26344197, 29143818, 33479117]; RPL14 (IntAct/BioGRID) [PMID 22939629, 25901680, 26344197, 29143818, 33479117]; RPL15 (IntAct/BioGRID) [PMID 25901680, 26344197, 29143818, 33479117]; RPL17 (IntAct/BioGRID) [PMID 22939629, 25901680, 29143818, 33479117, 35831314]; RPL18 (IntAct/BioGRID) [PMID 22939629, 25901680, 26344197, 29143818, 33479117]; RPL18A (IntAct/BioGRID) [PMID 25901680, 26344197, 29143818, 33479117]; RPL19 (IntAct/BioGRID) [PMID 25901680, 26344197, 29143818, 32034140, 33479117, 35271311]; RPL21 (IntAct/BioGRID) [PMID 22939629, 25901680, 26344197, 29143818, 33479117]; RPL22 (IntAct/BioGRID) [PMID 25901680, 26344197, 29143818, 33479117, 35831314].
RPL38 interacts with RPL23 (IntAct/BioGRID) [PMID 25901680, 26344197, 29143818, 35831314]; RPL23A (IntAct/BioGRID) [PMID 22939629, 25901680, 26344197, 29143818, 32034140, 33479117 and 1 more]; RPL24 (IntAct/BioGRID) [PMID 25901680, 26344197, 29143818, 33479117, 35831314]; RPL26 (IntAct/BioGRID) [PMID 25901680, 26344197, 29143818, 32034140, 33479117]; RPL27 (IntAct/BioGRID) [PMID 25901680, 26344197, 29143818, 33479117, 35831314]; RPL27A (IntAct/BioGRID) [PMID 25901680, 26344197, 29143818, 33479117]; RPL28 (IntAct/BioGRID) [PMID 25901680, 26344197, 29143818, 33479117]; RPL29 (IntAct/BioGRID) [PMID 22939629, 25901680, 29143818, 33479117, 35831314]; RPL3 (IntAct/BioGRID) [PMID 22939629, 25901680, 26344197, 29143818, 33479117]; RPL30 (IntAct/BioGRID) [PMID 22939629, 25901680, 26344197, 29143818, 33479117, 35831314]; RPL31 (IntAct/BioGRID) [PMID 25901680, 26344197, 29143818, 35831314]; RPL32 (IntAct) [PMID 25901680, 29143818, 33479117]; RPL34 (IntAct/BioGRID) [PMID 25901680, 26344197, 29143818, 33479117]; RPL35 (IntAct/BioGRID) [PMID 22939629, 25901680, 26344197, 29143818, 32034140, 33479117]; RPL35A (IntAct) [PMID 25901680, 29143818, 33479117]; RPL36 (IntAct/BioGRID) [PMID 22939629, 25901680, 26344197, 29143818, 33479117]; RPL36A (IntAct) [PMID 25901680, 29143818, 33479117]; RPL37 (IntAct/BioGRID) [PMID 25901680, 29143818, 33479117, 35831314]; RPL37A (IntAct/BioGRID) [PMID 25901680, 26344197, 29143818, 33479117]; RPL39 (IntAct) [PMID 25901680, 29143818, 33479117]; RPL4 (IntAct/BioGRID) [PMID 25901680, 26344197, 29143818, 33479117, 35271311, 35831314]; RPL41 (IntAct) [PMID 25901680, 29143818]; RPL5 (IntAct/BioGRID) [PMID 22939629, 25901680, 26344197, 29143818, 33479117, 35271311 and 1 more]; RPL6 (IntAct/BioGRID) [PMID 25901680, 26344197, 29143818, 33479117, 35831314]; RPL7 (IntAct/BioGRID) [PMID 22939629, 25901680, 26344197, 29143818, 33479117].
RPL38 interacts with RPL7A (IntAct/BioGRID) [PMID 22939629, 25901680, 26344197, 29143818, 33479117, 35831314]; RPL8 (IntAct/BioGRID) [PMID 22939629, 25901680, 26344197, 29143818, 33479117]; RPL9 (IntAct/BioGRID) [PMID 25901680, 26344197, 29143818, 33479117]; RPL9P7 (IntAct/BioGRID) [PMID 25901680, 26344197, 29143818, 33479117]; RPL9P8 (IntAct/BioGRID) [PMID 25901680, 26344197, 29143818, 33479117]; RPLP0 (BioGRID) [PMID 26344197, 35831314]; RPLP1 (BioGRID) [PMID 26344197, 35831314]; RPLP2 (BioGRID) [PMID 26344197, 35831314]; RPS10 (IntAct/BioGRID) [PMID 25901680, 26344197, 29143818]; RPS11 (IntAct/BioGRID) [PMID 25901680, 26344197, 29143818]; RPS12 (IntAct/BioGRID) [PMID 22939629, 26344197, 29143818]; RPS13 (IntAct/BioGRID) [PMID 22939629, 25901680, 26344197, 29143818]; RPS14 (IntAct/BioGRID) [PMID 25901680, 26344197, 29143818]; RPS15 (IntAct) [PMID 25901680, 29143818]; RPS15A (IntAct/BioGRID) [PMID 22939629, 25901680, 26344197, 29143818]; RPS16 (IntAct/BioGRID) [PMID 25901680, 26344197, 29143818, 35271311]; RPS17 (IntAct) [PMID 25901680, 29143818]; RPS18 (IntAct/BioGRID) [PMID 25901680, 26344197, 29143818]; RPS19 (IntAct/BioGRID) [PMID 22939629, 25901680, 26344197, 29143818]; RPS2 (IntAct/BioGRID) [PMID 22939629, 25901680, 26344197, 29143818]; RPS20 (IntAct/BioGRID) [PMID 25901680, 26344197, 29143818]; RPS21 (IntAct) [PMID 25901680, 29143818]; RPS23 (IntAct/BioGRID) [PMID 25901680, 26344197, 29143818]; RPS24 (IntAct) [PMID 25901680, 29143818]; RPS25 (IntAct/BioGRID) [PMID 22939629, 25901680, 26344197, 29143818].
RPL38 interacts with RPS26 (IntAct/BioGRID) [PMID 25901680, 26344197, 29143818]; RPS27 (IntAct/BioGRID) [PMID 25901680, 26344197, 29143818]; RPS27A (IntAct) [PMID 25901680, 29143818]; RPS28 (IntAct/BioGRID) [PMID 22939629, 25901680, 29143818]; RPS29 (IntAct) [PMID 25901680, 29143818]; RPS3 (IntAct/BioGRID) [PMID 25901680, 26344197, 29143818]; RPS3A (IntAct/BioGRID) [PMID 25901680, 26344197, 29143818]; RPS4X (IntAct/BioGRID) [PMID 25901680, 26344197, 29143818]; RPS5 (IntAct/BioGRID) [PMID 25901680, 26344197, 29143818]; RPS6 (IntAct/BioGRID) [PMID 22939629, 25901680, 26344197, 29143818]; RPS7 (IntAct/BioGRID) [PMID 25901680, 26344197, 29143818]; RPS8 (IntAct/BioGRID) [PMID 25901680, 26344197, 29143818]; RPS9 (IntAct/BioGRID) [PMID 25901680, 26344197, 29143818]; RPSA (IntAct/BioGRID) [PMID 25901680, 26344197, 29143818]; RRBP1 (BioGRID) [PMID 22939629]; RUVBL2 (BioGRID) [PMID 17643375]; RYBP (IntAct) [PMID 34316702]; SEC61B (BioGRID) [PMID 35271311]; SFN (BioGRID) [PMID 17361185]; SIRT7 (BioGRID) [PMID 22586326]; SLC16A11 (IntAct) [PMID 28666119]; SLC1A2 (BioGRID) [PMID 26344197]; SLC2A8 (BioGRID) [PMID 35271311]; SLFN11 (BioGRID) [PMID 33536335]; SLIRP (BioGRID) [PMID 22939629].
RPL38 interacts with SMURF1 (BioGRID) [PMID 34662580]; SOX17 (IntAct/BioGRID) [PMID 26496610]; SPDL1 (BioGRID) [PMID 30258100]; SPOP (BioGRID) [PMID 32905556]; SPRTN (BioGRID) [PMID 33567341]; SRP19 (BioGRID) [PMID 35271311]; SRP68 (BioGRID) [PMID 35271311]; SRP72 (BioGRID) [PMID 35271311]; SRPRB (BioGRID) [PMID 22939629]; SRSF7 (BioGRID) [PMID 35831314]; STAU1 (BioGRID) [PMID 30948266]; TFAP2C (IntAct) [PMID 24835590]; TFCP2 (BioGRID) [PMID 31501420]; TFE3 (IntAct/BioGRID) [PMID 17353931]; TGFB1 (BioGRID) [PMID 27684187]; TIPARP (BioGRID) [PMID 35439318]; TMEM147 (BioGRID) [PMID 35271311]; TNFRSF1B (IntAct) [PMID 14743216]; TPT1 (IntAct) [PMID 27607350]; TRAF6 (IntAct) [PMID 17353931]; TRIM25 (BioGRID) [PMID 29117863]; TRIM31 (BioGRID) [PMID 34650049]; TRIM67 (BioGRID) [PMID 36215168]; TSC22D1 (IntAct) [PMID 17353931]; TUBGCP4 (BioGRID) [PMID 23443559].
RPL38 interacts with UBA52 (IntAct) [PMID 25901680, 29143818, 33479117]; UBL4A (BioGRID) [PMID 23246001]; UFL1 (BioGRID) [PMID 32807901]; VAV1 (IntAct/BioGRID) [PMID 31980649]; VCAM1 (IntAct/BioGRID) [PMID 19738201, 22623428]; VCP (BioGRID) [PMID 36300783]; VIRMA (BioGRID) [PMID 29507755]; VRK1 (BioGRID) [PMID 28927264]; WDR5 (BioGRID) [PMID 33022573]; WWP2 (BioGRID) [PMID 31048545]; YAP1 (BioGRID) [PMID 31501420]; ZBTB18 (IntAct) [PMID 35800763]; ZC3H18 (IntAct/BioGRID) [PMID 29298432]; ZC3HC1 (BioGRID) [PMID 22863883]; ZCCHC17 (BioGRID) [PMID 35271311]; ZRANB1 (BioGRID) [PMID 35944360].
RPL38 is in a complex with FAU (CORUM) [PMID 14681386]; RNA28S5 (IntAct) [PMID 14681455, 25901680, 26684695, 30075139, 34081545, 36517592]; RNA5-8S5 (IntAct) [PMID 14681455, 25901680, 26684695, 30075139, 34081545, 36517592]; RNA5S17 (IntAct) [PMID 14681455, 25901680, 26684695, 30075139, 34081545, 36517592]; RPL10 (IntAct/CORUM) [PMID 14681386, 14681455, 25901680, 26684695, 30075139, 34081545 and 1 more]; RPL10A (IntAct/CORUM) [PMID 14681386, 14681455, 25901680, 26684695, 30075139, 34081545 and 1 more]; RPL10L (IntAct) [PMID 14681455, 25901680, 30075139]; RPL11 (IntAct/CORUM) [PMID 14681386, 14681455, 25901680, 26684695, 30075139, 34081545 and 1 more]; RPL12 (IntAct/CORUM) [PMID 14681386, 14681455, 25901680, 26684695, 30075139, 34081545 and 1 more]; RPL13 (IntAct/CORUM) [PMID 14681386, 14681455, 25901680, 26684695, 30075139, 34081545 and 1 more]; RPL13A (IntAct/CORUM) [PMID 14681386, 14681455, 25901680, 26684695, 30075139, 34081545 and 1 more]; RPL14 (IntAct/CORUM) [PMID 14681386, 14681455, 25901680, 26684695, 30075139, 34081545 and 1 more]; RPL15 (IntAct/CORUM) [PMID 14681386, 14681455, 25901680, 26684695, 30075139, 34081545 and 1 more]; RPL17 (IntAct/CORUM) [PMID 14681386, 14681455, 25901680, 26684695, 30075139, 34081545 and 1 more]; RPL18 (IntAct/CORUM) [PMID 14681386, 14681455, 25901680, 26684695, 30075139, 34081545 and 1 more]; RPL18A (IntAct/CORUM) [PMID 14681386, 14681455, 25901680, 26684695, 30075139, 34081545 and 1 more]; RPL19 (IntAct/CORUM) [PMID 14681386, 14681455, 25901680, 26684695, 30075139, 34081545 and 1 more]; RPL21 (IntAct/CORUM) [PMID 14681386, 14681455, 25901680, 26684695, 30075139, 34081545 and 1 more]; RPL22 (CORUM) [PMID 14681386]; RPL23 (IntAct/CORUM) [PMID 14681386, 14681455, 25901680, 26684695, 30075139, 34081545 and 1 more]; RPL23A (IntAct/CORUM) [PMID 14681386, 14681455, 25901680, 26684695, 30075139, 34081545 and 1 more]; RPL24 (IntAct/CORUM) [PMID 14681386, 14681455, 25901680, 26684695, 30075139, 34081545 and 1 more]; RPL26 (CORUM) [PMID 14681386]; RPL27 (IntAct/CORUM) [PMID 14681386, 14681455, 25901680, 26684695, 30075139, 34081545 and 1 more]; RPL27A (IntAct/CORUM) [PMID 14681386, 14681455, 25901680, 26684695, 30075139, 34081545 and 1 more].
RPL38 is in a complex with RPL28 (IntAct/CORUM) [PMID 14681386, 14681455, 25901680, 26684695, 30075139, 34081545 and 1 more]; RPL29 (IntAct/CORUM) [PMID 14681386, 14681455, 25901680, 26684695, 30075139, 34081545 and 1 more]; RPL3 (IntAct/CORUM) [PMID 14681386, 14681455, 25901680, 30075139]; RPL30 (IntAct/CORUM) [PMID 14681386, 14681455, 25901680, 26684695, 30075139, 34081545 and 1 more]; RPL31 (IntAct/CORUM) [PMID 14681386, 14681455, 25901680, 26684695, 30075139, 34081545 and 1 more]; RPL32 (IntAct/CORUM) [PMID 14681386, 14681455, 25901680, 26684695, 30075139, 34081545 and 1 more]; RPL34 (IntAct/CORUM) [PMID 14681386, 14681455, 25901680, 26684695, 30075139, 34081545 and 1 more]; RPL35 (IntAct/CORUM) [PMID 14681386, 14681455, 25901680, 26684695, 30075139, 34081545 and 1 more]; RPL35A (IntAct/CORUM) [PMID 14681386, 14681455, 25901680, 26684695, 30075139, 34081545 and 1 more]; RPL36 (IntAct/CORUM) [PMID 14681386, 14681455, 25901680, 26684695, 30075139, 34081545 and 1 more]; RPL36A (IntAct/CORUM) [PMID 14681386, 14681455, 25901680, 26684695, 30075139, 34081545 and 1 more]; RPL37 (IntAct/CORUM) [PMID 14681386, 14681455, 25901680, 26684695, 30075139, 34081545 and 1 more]; RPL37A (IntAct/CORUM) [PMID 14681386, 14681455, 25901680, 26684695, 30075139, 34081545 and 1 more]; RPL39 (IntAct/CORUM) [PMID 14681386, 14681455, 25901680, 26684695, 30075139, 34081545 and 1 more]; RPL39L (IntAct) [PMID 14681455, 25901680, 30075139]; RPL3L (IntAct) [PMID 14681455, 25901680, 26684695, 30075139, 34081545, 36517592]; RPL4 (IntAct/CORUM) [PMID 14681386, 14681455, 25901680, 26684695, 30075139, 34081545 and 1 more]; RPL41 (IntAct/CORUM) [PMID 14681386, 14681455, 25901680, 26684695, 30075139, 34081545 and 1 more]; RPL5 (IntAct/CORUM) [PMID 14681386, 14681455, 25901680, 26684695, 30075139, 34081545 and 1 more]; RPL6 (IntAct/CORUM) [PMID 14681386, 14681455, 25901680, 26684695, 30075139, 34081545 and 1 more]; RPL7 (IntAct/CORUM) [PMID 14681386, 14681455, 25901680, 26684695, 30075139, 34081545 and 1 more]; RPL7A (IntAct/CORUM) [PMID 14681386, 14681455, 25901680, 26684695, 30075139, 34081545 and 1 more]; RPL8 (IntAct/CORUM) [PMID 14681386, 14681455, 25901680, 26684695, 30075139, 34081545 and 1 more]; RPL9 (IntAct/CORUM) [PMID 14681386, 14681455, 25901680, 26684695, 30075139, 34081545 and 1 more]; RPL9P7 (IntAct/CORUM) [PMID 14681386, 14681455, 25901680, 26684695, 30075139, 34081545 and 1 more].
RPL38 is in a complex with RPL9P8 (IntAct/CORUM) [PMID 14681386, 14681455, 25901680, 26684695, 30075139, 34081545 and 1 more]; RPLP0 (IntAct/CORUM) [PMID 14681386, 14681455, 25901680, 26684695, 30075139, 34081545 and 1 more]; RPLP1 (IntAct/CORUM) [PMID 14681386, 14681455, 25901680, 26684695, 30075139, 34081545 and 1 more]; RPLP2 (IntAct/CORUM) [PMID 14681386, 14681455, 25901680, 26684695, 30075139, 34081545 and 1 more]; RPS10 (CORUM) [PMID 14681386]; RPS11 (CORUM) [PMID 14681386]; RPS12 (CORUM) [PMID 14681386]; RPS13 (CORUM) [PMID 14681386]; RPS14 (CORUM) [PMID 14681386]; RPS15 (CORUM) [PMID 14681386]; RPS15A (CORUM) [PMID 14681386]; RPS16 (CORUM) [PMID 14681386]; RPS17 (CORUM) [PMID 14681386]; RPS18 (CORUM) [PMID 14681386]; RPS19 (CORUM) [PMID 14681386]; RPS2 (CORUM) [PMID 14681386]; RPS20 (CORUM) [PMID 14681386]; RPS21 (CORUM) [PMID 14681386]; RPS23 (CORUM) [PMID 14681386]; RPS24 (CORUM) [PMID 14681386]; RPS25 (CORUM) [PMID 14681386]; RPS26 (CORUM) [PMID 14681386]; RPS27 (CORUM) [PMID 14681386]; RPS27A (CORUM) [PMID 14681386]; RPS28 (CORUM) [PMID 14681386].
RPL38 is in a complex with RPS29 (CORUM) [PMID 14681386]; RPS3 (CORUM) [PMID 14681386]; RPS3A (CORUM) [PMID 14681386]; RPS4X (CORUM) [PMID 14681386]; RPS4Y1 (CORUM) [PMID 14681386]; RPS5 (CORUM) [PMID 14681386]; RPS6 (CORUM) [PMID 14681386]; RPS7 (CORUM) [PMID 14681386]; RPS8 (CORUM) [PMID 14681386]; RPS9 (CORUM) [PMID 14681386]; RPSA (CORUM) [PMID 14681386]; UBA52 (IntAct/CORUM) [PMID 14681386, 14681455, 25901680, 26684695, 30075139, 34081545 and 1 more].